# Pierpont syndrome

Organism: Danio rerio
Source: Alliance of Genome Resources disease annotations
Evidence codes: IEA electronic annotation

An autosomal dominant intellectual developmental disorder that is characterized by distinctive facial characteristics, especially when smiling, plantar fat pads, and other limb anomalies and that has material basis in heterozygous mutation in the TBL1XR1 gene on chromosome 3q26.

Associated genes (2):
- tbl1xr1a (TBL1X/Y related 1a): implicated via orthology, IEA based on TBL1XR1 (Hsa), Tbl1xr1 (Mmu)
- tbl1xr1b (TBL1X/Y related 1b): implicated via orthology, IEA based on TBL1XR1 (Hsa), Tbl1xr1 (Mmu)

Identifier: DOID:0081362
Synonyms: Plantar lipomatosis-facial dysmorphism-developmental delay syndrome; Plantar lipomatosis, unusual facies, and developmental delay; Plantar lipomatosis-unusual facies-developmental delay syndrome; PRPTS
Parent terms: is a autosomal dominant intellectual developmental disorder; is a syndrome; is a lipomatosis; is a Facies; is a Developmental Disabilities
